FCGR2B (Homo sapiens): relations recorded in MSigDB transcription factor motif sets

FCGR2B has its expression controlled by ELF2; ETS2; IRF1; MAZ.